Organism: Pristionchus pacificus
Source: WormBase anatomy annotations

Genes expressed here (1):
- Ppa-nas-6: WBPaper00066305

Structure: pharyngeal-intestinal valve
A group of six equivalent cells forms a tightly constructed 'valve' that links the posterior bulb of the pharynx to the anterior four cells of the intestine. These six cells comprise a small epithelial channel with a cuticular lining in continuity with the pharyngeal cuticle and link the lumen of the pharynx to the large lumen of the anterior intestine.
Identifier: WBbt:0005767
Parent terms: is a Anatomy; part of alimentary system
